Organism: Mus musculus
Source: Mouse Genome Informatics, Mammalian Phenotype annotations of single-gene genotypes

Genes whose perturbation gives this phenotype (9):
- Atp2b2 (ATPase, Ca++ transporting, plasma membrane 2): Atp2b2<wri>/Atp2b2<wri> PMID:10441500; Atp2b2<wri>/Atp2b2<+> PMID:10441500
- Slc4a7 (solute carrier family 4, sodium bicarbonate cotransporter, member 7): Slc4a7<tm1Krtz>/Slc4a7<tm1Krtz> PMID:12808454
- Tmtc4 (transmembrane and tetratricopeptide repeat containing 4): Tmtc4<tm1(KOMP)Vlcg>/Tmtc4<tm1(KOMP)Vlcg> PMID:30188326
- Tmc1 (transmembrane channel-like gene family 1): Tmc1<nice>/Tmc1<nice> PMID:22330676; Tmc1<stitch>/Tmc1<stitch> PMID:22330676; Tmc1<baringo>/Tmc1<baringo> PMID:22330676
- Myo7a (myosin VIIA): Myo7a<tm1b(EUCOMM)Wtsi>/Myo7a<tm1b(EUCOMM)Wtsi> PMID:31824252
- Fbxo2 (F-box protein 2): Fbxo2<tm1Hlp>/Fbxo2<tm1Hlp> PMID:17494702
- Lama2 (laminin, alpha 2): Lama2<dy>/Lama2<dy> PMID:12126936
- Casp3 (caspase 3): Casp3<tm1Flv>/Casp3<tm1Flv> PMID:11251216
- Myo6 (myosin VI): Myo6<sv>/Myo6<sv> PMID:5980120

Further genes annotated to more specific terms (57):
Adgrv1, Ap1g1, Ap3d1, Apoe, Atp8b1, Cdh23, cir, Clic5, Clrn1, Col11a1, Ednrb, Elmod1, Espn, Fzd4, Gata3, Gfi1, Gjb6, Grxcr1, Hgf, Idua, Ildr1, Kcne1, Kcnj10, Kcnq1, Kit,
Lhfpl5, Map3k1, mix, Mpv17, Myo15a, Naglu, Ndp, Ngfr, Pcdh15, Phex, Polg, Pou4f3, Ptprq, pvt, rda, Rdx, S1pr2, Scarb2, Slc12a6, Slc12a7, Slc26a4, Slc26a5, Sod1, Synj2, Tbx1,
Thrb, Tmprss3, Tomt, Tub, Ush1c, Usp53, Wfs1

Phenotype: cochlear degeneration
a retrogressive impairment of function or destruction of the spiral-shaped bony canal in the inner ear containing the hair cells that transduce sound
Identifier: MP:0000032
Parent terms: is a abnormal cochlea morphology
Child terms with annotated genes: organ of Corti degeneration (56); stria vascularis degeneration (16); spiral ligament degeneration (4)
